# Cdkn1c

Organism: Rattus norvegicus
Source: miEAA, miRTarBase mature

microRNAs (2):
- rno-miR-221-3p
- rno-miR-222-3p
